Organism: Candida albicans SC5314
Source: Gene Ontology annotations
Aspect: molecular function
Evidence codes: IEA electronic annotation

Genes annotated directly (1):
- CAALFM_C108780WA (alkaline phosphatase): enables, IEA

GO term: zinc ion sensor activity
Binding to and responding, e.g. by conformational change, to changes in the cellular level of zinc.
Identifier: GO:0106219
Parent terms: is a metal ion sensor activity
